Organism: Mus musculus
Source: Mouse Genome Informatics, Mammalian Phenotype annotations of single-gene genotypes

Genes whose perturbation gives this phenotype (5):
- Ca1 (carbonic anhydrase 1): Car1<tm1.1Nju>/Car1<tm1.1Nju> PMID:37013604
- Dlk2 (delta like non-canonical Notch ligand 2): Dlk2<tm1.1Geno>/Dlk2<tm1.1Geno> PMID:28863347
- Glo1 (glyoxalase 1): Glo1<tm1a(KOMP)Mbp>/Glo1<tm1a(KOMP)Mbp> PMID:28623132
- Miga2 (mitoguardin 2): Miga2<tm1a(KOMP)Wtsi>/Miga2<tm1a(KOMP)Wtsi> PMID:31675497
- Tafa5 (TAFA chemokine like family member 5): Tafa5<em1Yw>/Tafa5<em1Yw> PMID:32317715

Further genes annotated to more specific terms (70):
Oprd1, Slc17a7, Kmt2d, Csmd1, Parp8, Pawr, Trhr, B3galt2, Clvs1, Iglon5, Cmya5, Disc1, Slitrk1, Ttll7, Kmo, Qrfp, Hnf4g, Il6, Slc6a2, Adad2, Dhrs4, Cnr1, Maged1, Tnf, tmgc30,
Cacna1c, Per3, Crtc1, Sigmar1, Nr4a2, Slc18a2, Sirpa, Tnnc1, Drd1, Cd47, B3gnt2, Serpina6, Slc24a3, Zfyve27, Gsk3b, Gabrd, Csf1r, Slc17a5, Jup, tmgc8, Dgcr8, Ppargc1a, Tsc2, Adcy3, Atp1a2,
Crhr2, Ccdc141, Pdlim5, Fam161a, Vrk2, Tph2, Slc6a4, Setd1a, Bdnf, tmgc10, Gpr26, Hivep2, Elof1, Ptprt, tmgc57, Rrp8, St3gal4, Htr1a, Rln3, Mag

Phenotype: increased depression-related behavior
elevated responses to a stressful situation or stimulus, or decreased tendency to seek pleasurable stimuli
Identifier: MP:0014414
Synonyms: elevated depression-related behaviour
Parent terms: is a abnormal depression-related behavior
Child terms with annotated genes: behavioral despair (45); decreased coping response (20); anhedonia (10)
